# ZNF594 (zinc finger protein 594)

Organism: Homo sapiens
Source: ChEA3 tissue library, innate immunity
Content: genes co-expressed with the factor in samples of this tissue

Co-expressed genes (300):
ART3, FAM90A24, GDPD4, PCDH9, ZNF776, ZNF221, RP3-340H11.2, ZNF780B, RNF43, ZNF460, RAX2, EIF3EP2, ANKFN1, RPL17P33, ANKRD45, RP11-175P19.2, SOSTDC1, RPS26P56, OR11H13P, OTP, RPL36AP13, SPPL2B, RP11-677M14.6, SHLD2P2, RPS6P7,
NMD3P1, PCGF7P, OR11H12, HMGB1P16, HMGB1P7, CCDC187, RP11-1060J15.3, RP11-142L1.3, FAM90A18, FAM90A19, CTD-2643K12.1, FAM90A9, FAM90A16, OR2AO1P, RP11-1084A12.1, EEF1DP6, SRMP2, NFX1, RPS3AP41, CH17-60O17.7, RP11-236P24.1, RP11-480N24.4, MROH2B, RPS11P6, DBIL5P2,
RP11-151H2.3, RGR, PRORSD1P, XBP1P1, RP11-50E11.2, RP11-73E6.2, GDF5, RPL32P26, AC003006.7, MBD3L3, DNAAF10, RPS6P16, MTRNR2L2, EPS15P1, PRR23C, RP5-1009N12.1, RP11-432M8.18, IGKV1-9, RP11-834C11.7, TULP1, PPP1R14D, CTD-2568A17.1, POU6F2, TTC16, DAO,
RP11-383F6.1, RP11-766H1.1, FTLP15, RP11-347J14.4, OR2A7, LGSN, UCP3, OBSCN-AS1, CEP164P1, KCNJ12, ARHGAP42P4, RP11-253E3.1, ZNF197, ST13P5, RP11-64D22.1, VWC2, MYO18B, RP11-472B18.1, TEX12, NME9, TM4SF20, TRAV29DV5, DPPA3, LYG2, ABLIM1,
ZNF790, MTND5P5, ZNF286B, PIGFP2, IARS2P1, CTD-2542C24.2, RP11-111H13.1, RP11-1016B18.1, ZSCAN21, EHMT1, PSMD10P2, RP11-95J11.1, FAM50B, TREML2, RP11-767N6.2, SLC23A3, RPSAP18, FAM238B, BANK1, GFRAL, ANAPC4, CFAP65, ESAM, CYP2B7P, PABPC1P11,
PYHIN1, GIGYF2, ZNF559, DND1P1, RP13-585F24.1, DPH7, RP11-564A8.4, WASHC2EP, TYW1, FAM74A4, ZRSR2P1, TEX11, XRCC6P2, XX-CR54.1, EPPK1, MATN1, SNTN, PALMD, BSND, UGT8, MRLN, AGAP10P, ART4, IGSF1, SLC13A4,
SLC28A2, CLEC3A, UNC13C, ZNF518A, RP11-364B6.2, OR11A1, WFDC11, CKLF-CMTM1, NEXMIF, USP33, TEX15, ORC2, MIGA1, MORN1, GTPBP8, ADIPOQ, HSD17B7P2, HMGB1P8, RP11-308D16.2, RBM41, SNX32, SBSPON, HMG20A, RP11-586D19.1, MOV10L1,
UNC45B, ITPR3, STRIP1, SV2C, H3C6, VPS13D, CBR4, ZBTB35, CDH7, SYCE2, PCDH11X, ZNF578, BTN3A1, RP11-464D20.2, ZNF630, ESRRG, SYPL2, RHBDD1, HERPUD2, LRRC34, BCL2L15, TSACC, THAP12P9, RPS12P20, ANXA13,
UGT2A1, GRM3, GDPD1, IGHV3-30, SCAPER, SMIM22, DNAH6, GVQW1, SLC52A3, CPSF6, USP29, C8orf74, PLA2G6, ZNF658, DMGDH, GREB1, RP5-1063M23.3, SLC6A14, ZNF134, PARN, ZNF717, WDR72, DR1, RP11-624J6.2, FFAR1,
CYP17A1, AMN1, DACH2, SLC19A4P, KIF19, RP5-961K14.2, FAM161A, GPX7, FAM153B, RP11-209M4.1, NOS2P3, HUNK, MINDY4, AL354828.1, CCDC180, RP11-69L16.5, FBXW12, RAB30, GFM2, RP11-17M15.2, PON3, MBLAC1, WFDC3, ZNF253, IL20RB,
DRC5, CPN2, TEKT2, GPR63, TPTE2P2, EMBP1, ZNF559-ZNF177, PANO1, SDR42E1, UFL1, ZNF251, ZNF320, FBXO21, NPAP1P2, DDX50P1, PATE2, RPSAP49, CD300LD, RP11-694O4.1, METTL15, NXNL2, ZNF418, AC008072.1, RP11-333E13.4, AC008686.1,
SEC14L6, CFAP70, FTO, PROX2, OSBPL7, BBX, TMEM231, ZNF587B, FUT2BP, MTF2, RP3-499B10.3, ZC3H12B, CTB-159G17.4, SMIM31, DRC3, CTD-3035D6.1, PDE7B, AGK, KLHL36, CABP1, IL33R, DPY19L1P1, CCDC198, C1orf167, KCNJ14
